Organism: Homo sapiens
Source: Enrichr library Rummagene transcription factors
Set type: gene sets mined from supplementary tables of open-access papers
Resource: https://rummagene.com/

Genes (1889):
AAR2, ABCA4, ABCC1, ABHD10, ABHD2, ABL1, ABL2, ABLIM1, ABLIM3, ABRA, ABTB3, ACADSB, ACAN, ACBD6, ACSL3, ACTC1, ACTL7B, ACTN2, ACTN4, ACVR1, ACVR2A, ADAM12, ADAM19, ADAM21, ADAM23,
ADAM28, ADAMTS16, ADAMTS17, ADAMTS2, ADAMTS20, ADAMTS3, ADAMTS6, ADAMTS8, ADAMTS9, ADAMTSL1, ADCY8, ADGRA3, ADGRF1, ADGRF3, ADGRL2, ADGRL4, ADGRV1, ADO, ADRA1D, AEBP2, AFAP1L1, AFAP1L2, AFF3, AGBL3, AGPS,
AGR2, AGTPBP1, AGXT2, AHCYL2, AICDA, AKAIN1, AKAP11, AKAP13, AKAP6, AKIP1, AKNAD1, AKR1B1, ALCAM, ALPK3, ALX4, AMBP, AMIGO2, AMOTL1, AMOTL2, ANAPC10, ANGPT2, ANK2, ANKFN1, ANKRD1, ANKRD13A,
ANKRD50, ANKRD55, ANKRD60, ANKS1A, ANKS1B, ANO2, ANO4, ANO5, ANO6, ANTXR2, ANXA2, ANXA2P2, ANXA3, AP1B1, AP2A2, APAF1, APLNR, APOLD1, AQR, ARB2A, ARFGAP2, ARHGAP12, ARHGAP17, ARHGAP18, ARHGAP21,
ARHGAP24, ARHGAP25, ARHGAP32, ARHGAP42, ARHGEF18, ARHGEF26, ARHGEF28, ARHGEF3, ARHGEF6, ARID5B, ARL4A, ARL4C, ARMC3, ARPP21, ARRDC3, ARRDC4, ARSA, ARSB, ARSJ, ARSK, ART1, ART3, ASAP1, ASAP2, ASB4,
ASIP, ASZ1, ATAD2B, ATE1, ATF1, ATF3, ATF7, ATF7IP, ATOH1, ATP1A1, ATP1B1, ATP2A2, ATP5MC2, ATP6V1G3, ATP8A2, ATP8B4, ATP9B, ATXN7L1, AUTS2, AVEN, AXDND1, AXIN2, B3GALT2, B3GNT2, BABAM2,
BACH2, BAG2, BAIAP2L1, BANK1, BARHL2, BARX2, BASP1, BBS9, BCAR1, BCAR3, BCAT1, BCHE, BCL6, BEST3, BET1, BFSP2, BICC1, BICRAL, BIRC6, BLCAP, BLK, BMAL2, BMERB1, BMP2, BMP4,
BMP7, BMPER, BNC2, BNIP3L, BOD1, BOD1L2, BPIFA1, BPNT2, BRCA2, BRINP1, BTBD10, BTBD16, BTBD19, BTBD3, BTF3, C1QTNF2, C1QTNF3, C2CD3, C2CD5, C8B, CA1, CA8, CAAP1, CABCOCO1, CACNA1E,
CACNA2D1, CALD1, CALM2, CALU, CAMK2B, CAND1, CAP2, CAPN2, CAPZA2, CAPZA3, CAPZB, CARTPT, CASD1, CASS4, CAT, CATSPERE, CAV3, CAVIN2, CBLB, CBR4, CBY2, CCDC112, CCDC141, CCDC146, CCDC149,
CCDC169-SOHLH2, CCDC175, CCDC178, CCDC190, CCDC192, CCDC34, CCDC80, CCDC81, CCDC91, CCDC97, CCKAR, CCL20, CCM2, CCN2, CCNB1IP1, CCND2, CCNG1, CCNG2, CCNY, CCR6, CCSER1, CCSER2, CCT8L1P, CCT8L2, CD180,
CD2, CD200, CD200R1, CD200R1L, CD226, CD247, CD28, CD34, CD36, CD44, CD53, CD96, CDA, CDC27, CDC42EP3, CDC50B, CDC7, CDCA7, CDCA7L, CDH11, CDH2, CDH5, CDIN1, CDK1, CDK13,
CDK14, CDK17, CDK5R1, CDK6, CDKAL1, CDKN3, CDO1, CDRT4, CDYL, CECR2, CELF2, CEMIP2, CENPC, CENPF, CENPO, CENPU, CEP112, CEP162, CEP350, CEP41, CEP44, CEP57L1, CEP63, CEP68, CERKL,
CERS3, CFAP20DC, CFAP61, CFHR3, CFHR4, CGGBP1, CGNL1, CHCHD6, CHD2, CHD6, CHD7, CHGB, CHMP3, CHRM2, CHRM3, CHRNA1, CHRNB2, CHST15, CHSY1, CITED1, CLASP2, CLCN5, CLDN12, CLDN23, CLEC14A,
CLEC6A, CLINT1, CLK4, CLPTM1L, CLXN, CMA1, CNIH3, CNKSR3, CNN3, CNOT4, CNOT6L, CNOT7, CNTN3, CNTN5, CNTNAP2, COA7, COBL, COG2, COL11A1, COL14A1, COL15A1, COL19A1, COL1A2, COL24A1, COL25A1,
COL26A1, COL27A1, COL8A1, COL9A1, COLEC12, COLGALT1, COLGALT2, COMMD1, COMMD9, COQ2, COX4I2, COXFA4, CPA1, CPA5, CPB1, CPEB3, CPLANE2, CPM, CPQ, CR2, CREB3L2, CREB5, CREG1, CREG2, CRH,
CRIM1, CRIPT, CRISP1, CRTAM, CSDE1, CSGALNACT1, CSMD1, CSMD3, CSNK1G3, CSNK2A1, CSNK2A3, CSRNP2, CSRP2, CSTF2T, CTBP2, CTNNB1, CTNND1, CTNND2, CTSO, CTTNBP2NL, CWC22, CWC27, CWF19L2, CWH43, CXCR4,
CYB561, CYB5R1, CYBRD1, CYP19A1, CYP3A43, CYP3A5, CYRIB, CYTH1, CYTIP, DAAM1, DACT1, DAGLA, DAPK1, DAPL1, DARS1, DCBLD2, DCLK1, DCLK2, DCLRE1B, DCN, DCP1B, DCTD, DDAH1, DDI1, DDR2,
DDX25, DEDD, DEFB4A, DEFB4B, DEK, DENND2B, DEPTOR, DESI2, DGCR2, DGKI, DHFR, DHFR2, DHRS4, DHRS4L1, DHRS4L2, DHX32, DIPK2A, DLC1, DLD, DLG2, DMAC1, DNAH5, DNAH9, DNER, DNMBP,
DOCK10, DOCK5, DOCK8, DOK5, DPYSL5, DRD2, DRD5, DSEL, DSG1, DST, DTNA, DTNBP1, DTWD1, DUSP10, DUSP22, DUSP26, DUSP4, DUSP6, DYNC2I1, DYNLRB2, DYRK1A, E2F8, EAPP, EBF1, EBF2,
EBNA1BP2, ECHDC3, ECRG4, ECT2, EDEM3, EDIL3, EDN3, EEF1AKMT1, EFCAB10, EFEMP1, EFHC1, EGF, EGFLAM, EGFR, EGLN3, EHBP1, EIF2D, ELAC2, ELF1, ELMO1, EMC2, EMILIN3, EML4, EMP1, EN2,
ENAH, ENDOD1, ENOX1, ENPEP, ENPP1, ENTPD4, EPB41L2, EPB41L3, EPC2, EPHA3, EPHA7, EPHB4, EPS15, EPS8L3, ERBB4, ERC1, ERCC2, ERCC6L2, ERG28, ERICH1, ERMAP, ESD, ESM1, ESRRG, ETNPPL,
ETS1, ETV1, ETV6, EVA1A, EXOC6B, EXT1, EXTL2, EXTL3, EYA1, EYA4, F13A1, F3, FADD, FAHD2A, FAHD2B, FAM107B, FAM110B, FAM114A2, FAM133A, FAM133B, FAM13C, FAM151B, FAM161A, FAM170A, FAM170B,
FAM174B, FAM178B, FAM180A, FAM184B, FAM185A, FAM193B, FAM20B, FAM3C, FAM50B, FAM81B, FAT1, FAT3, FBLN1, FBN1, FBP1, FBXO30, FBXO32, FBXW4, FER1L6, FERD3L, FERMT2, FGD4, FGD6, FGF1, FGF2,
FGF6, FGF7, FGFR2, FGGY, FGL2, FHIT, FHL2, FHOD3, FIGN, FILIP1, FILIP1L, FJX1, FKBP1A, FKBP1C, FLI1, FLT1, FMN1, FMN2, FNDC5, FNDC7, FOXA1, FOXC1, FOXD4, FOXD4L1, FOXD4L3,
FOXD4L4, FOXD4L5, FOXD4L6, FOXN3, FOXO1, FOXO3, FOXP1, FOXP2, FREM2, FRG2, FRG2B, FRG2C, FRMD3, FRMD4A, FRMD6, FRMPD1, FRS2, FSD2, FSHR, FSTL1, FTH1P19, FTHL17, FYN, FZD1, FZD4,
GABRA2, GABRA5, GABRR2, GADD45A, GADL1, GALK2, GALM, GALNT1, GALNT10, GALNT14, GALNT15, GALNT17, GALNT4, GALNT7, GAP43, GAREM2, GAS1, GASK1B, GATB, GBE1, GBF1, GCK, GCOM1, GDAP2, GDNF,
GFRA1, GGA2, GHITM, GHR, GHRH, GHSR, GIT2, GJA10, GJA5, GJD2, GJD4, GLCCI1, GLI3, GLRB, GLS, GMCL1, GMCL2, GMDS, GMPR, GNA14, GNAI1, GNAS, GNG2, GNS, GORAB,
GPAM, GPD2, GPR135, GPR139, GPR156, GPR88, GPRC5B, GPRIN3, GPX8, GRAMD1B, GRAP, GRAPL, GRB10, GREM2, GRHL2, GRIA1, GRIA2, GRIA4, GRIN3A, GRM1, GSDME, GSG1, GTF3A, GUCY1A2, GZMB,
GZMH, HABP2, HACE1, HADHB, HAO1, HAO2, HAS2, HAVCR1, HCN1, HDAC2, HDAC9, HDHD2, HECTD4, HEG1, HERC6, HHAT, HHIP, HIF1A, HIF1AN, HIP1, HIPK2, HIVEP2, HIVEP3, HLF, HMGA2,
HMGB2, HMGCR, HMGCS2, HOMER2, HOXA1, HOXA3, HPS1, HS3ST1, HS3ST2, HS3ST3A1, HS3ST4, HS6ST2, HSD11B1, HSD17B12, HSD3B1, HSD3B2, HSPA12A, HSPB3, HSPH1, HTR2A, HUS1B, HYDIN, ICA1, ICE2, ICOS,
ID3, IER5, IFFO2, IFIT1, IFIT1B, IFIT2, IFNAR1, IFT43, IFT52, IGFBP3, IGFBP5, IGFBP7, IL15, IL17B, ILKAP, IMMP2L, ING3, INKA2, INPP1, INPP4B, INPP5A, INSIG1, INSM1, INSYN2A, INVS,
IPCEF1, IPMK, IPO11, IPO8, IQGAP1, IQUB, IRAG1, IRF2BP2, IRF4, IRS1, ITGA1, ITGA2, ITGA6, ITGA9, ITGB1BP1, ITGB6, ITIH5, ITPR1, ITPR2, ITPRIP, ITSN2, IYD, JAK1, JARID2, JCAD,
JDP2, JMJD1C, JPH1, KANK1, KANSL1L, KATNIP, KBTBD8, KCNA2, KCNA3, KCNA5, KCNB1, KCNC4, KCNH5, KCNJ15, KCNJ2, KCNJ6, KCNMA1, KCNMB1, KCNS3, KCTD12, KDELR2, KDM3A, KDM5D, KIAA0232, KIAA1217,
KIAA1549, KICS2, KIDINS220, KIF13B, KIF16B, KIF26B, KIF4A, KIF4B, KIRREL1, KLF12, KLF2, KLF4, KLF5, KLHL14, KLHL29, KNL1, KNOP1, KRAS, KREMEN1, KRR1, KRTAP19-1, KSR1, KTN1, L3MBTL3, LACTB,
LAMA2, LAMB1, LAMB3, LAMC2, LAMP5, LANCL1, LAPTM4A, LARGE1, LBH, LBR, LCLAT1, LCORL, LDAH, LDB2, LDHD, LDLRAD3, LGALS8, LGI2, LHFPL2, LHFPL6, LHX2, LIMA1, LIMK2, LIMS1, LMNB1,
LMNTD1, LMO3, LMO7, LMOD2, LNPEP, LNPK, LONRF2, LOXL4, LPAR1, LPIN2, LPP, LRATD1, LRATD2, LRCH1, LRFN5, LRGUK, LRIG1, LRIG3, LRMDA, LRP12, LRRC1, LRRC17, LRRC30, LRRC3B, LRRC52,
LRRD1, LRRFIP1, LRRIQ3, LRRN1, LRRN4, LRRTM4, LRTM1, LSM11, LSMEM1, LTBP1, LUZP2, LY96, LYG1, LYN, LYPD6, LYPLAL1, LYRM1, LYSMD4, MAB21L2, MACF1, MACIR, MACROD2, MAF, MAGI1, MAK,
MAMDC2, MAML3, MAN1C1, MAN2A1, MANSC1, MAP10, MAP1A, MAP2, MAP2K1, MAP3K1, MAP3K7CL, MAP3K9, MAP6, MAP6D1, MAPKAP1, MAPRE1, MAPRE2, MARCHF3, MAST2, MAT1A, MAT2A, MB21D2, MBP, MC2R, MCC,
MCFD2, MCPH1, MCTP1, MCTP2, MCU, MDGA2, MDM4, MED21, MED26, MED30, MEF2A, MEF2C, MEGF10, MEP1B, MET, MEX3B, MEX3C, MGAT1, MGMT, MICAL2, MICU2, MID1, MITF, MKKS, MLIP,
MMADHC, MMD, MME, MMP2, MNS1, MOCS3, MOGAT1, MOXD1, MPP7, MPRIP, MPZL1, MROH9, MRPL13, MRPS28, MRPS30, MSC, MSGN1, MSRA, MSRB2, MSRB3, MSS51, MSX2, MTBP, MTCL1, MTERF1,
MTHFD1L, MTHFS, MTNR1B, MTPN, MTRF1, MTSS1, MTTP, MTURN, MTUS1, MTUS2, MUSK, MYBPC1, MYCL, MYCLP1, MYF6, MYH11, MYH2, MYH3, MYH8, MYL1, MYL4, MYLIP, MYLK2, MYLK4, MYNN,
MYO10, MYO18B, MYO5B, MYOF, MYOG, MYOM1, MYOT, MYOZ2, MYPN, MYRFL, MYSM1, MYZAP, N4BP2L2, NAALADL2, NADK2, NARS2, NAV1, NAV2, NAV3, NBAS, NCALD, NCAM1, NCK2, NCKAP5, NCOA7,
NCOR2, NDN, NDRG1, NDUFAF5, NEB, NEFM, NEK7, NENF, NEO1, NET1, NEURL1, NEUROG1, NFASC, NFIA, NFIB, NFKB2, NFKBIZ, NFYC, NGF, NHLRC3, NID2, NKX2-3, NLRP14, NMBR, NMNAT3,
NMT2, NNMT, NODAL, NOG, NOL4L, NOS1AP, NOS2, NOTCH2, NPAS3, NPL, NPNT, NPR3, NPS, NPTN, NPTX2, NPVF, NPY, NR1I2, NR2C1, NR2E3, NR2F2, NR3C1, NR3C2, NR5A2, NRCAM,
NRF1, NRIP1, NRK, NRN1, NRP2, NSFL1C, NSMAF, NT5C2, NT5DC3, NTF3, NTM, NTN1, NTN4, NTPCR, NTRK3, NUAK1, NUAK2, NUFIP1, NUPR2, NXPH1, NXPH2, OCA2, ODAD2, OGDH, OLFM4,
OLFML2B, OLFML3, OMG, OPALIN, OPCML, OPN4, OR4D10, OR4Q3, OR51E2, OR51T1, OR56B4, OR9Q1, OSBP, OSBPL6, OSBPL8, OTOA, OTOGL, OTOR, OTP, OTULINL, OXR1, PABPC4L, PACSIN2, PAG1, PAIP2B,
PALLD, PALM2AKAP2, PALMD, PALS2, PAMR1, PANK1, PAPPA, PAPSS1, PARD3, PARD3B, PARP1, PARP11, PARP8, PARVA, PBX1, PBX3, PCDH15, PCDH7, PCDH8, PCDHAC2, PCDHB14, PCDHGC5, PCED1B, PCLO, PCMTD1,
PCSK1, PCSK2, PCSK5, PCTP, PDE10A, PDE1A, PDE3A, PDE4B, PDE4D, PDE4DIP, PDE5A, PDGFC, PDK1, PDLIM3, PDZK1, PDZK1P1, PDZRN3, PEX19, PEX2, PFDN4, PGA3, PGA4, PGA5, PGBD5, PGM1,
PGM3, PGPEP1L, PGRMC2, PHC1, PHC2, PHF14, PHF21A, PHLDA1, PHLDB2, PHOX2A, PHRF1, PIAS1, PIGS, PIK3R1, PIK3R3, PIP4K2A, PIRT, PITPNB, PITX2, PKD2L2, PKDCC, PKHD1, PKIA, PLAC1, PLAC8,
PLAGL1, PLBD1, PLCB1, PLCB4, PLCD4, PLCE1, PLEKHA2, PLEKHA6, PLEKHG3, PLK1, PLPP1, PLPP2, PLPPR4, PLXNA1, PLXNA2, POC1B-GALNT4, POC5, POFUT3, POLR2M, POLR3GL, POM121L12, PON1, POPDC2, POPDC3, POSTN,
PPARGC1A, PPARGC1B, PPFIBP1, PPM1H, PPM1L, PPP1CB, PPP1R12B, PPP1R3A, PPP1R3C, PRAG1, PRDM2, PRELID3A, PREP, PRG4, PRICKLE1, PRKAB1, PRKCE, PRKD1, PRKG1, PRL, PRLHR, PROM1, PRR5L, PRRC1, PRSS23,
PRSS55, PRUNE2, PSAT1, PSD3, PSMC3, PSMG4, PTBP2, PTCD2, PTCHD1, PTCHD3, PTGER2, PTGER4, PTGFRN, PTGR1, PTGR3, PTHLH, PTPN14, PTPRA, PTPRD, PTPRF, PTPRK, PTPRO, PUS7L, PXDN, PYROXD2,
QPCT, QTMAN, RAB18, RAB22A, RAB29, RAB33B, RAB3GAP2, RAD21, RAD23B, RAD51B, RAI14, RALA, RALGAPA2, RAMP1, RANBP6, RAP1GAP, RAP2B, RASGRP1, RASGRP3, RASL11A, RASL11B, RASSF10, RASSF3, RAVER2, RBFOX1,
RBFOX2, RBM18, RBM20, RBM24, RBM43, RBMS1, RBMS3, RBPJ, RCN1, RCOR3, RCSD1, RDH12, REEP1, RELL1, RERGL, REV1, RFC1, RFK, RFPL4B, RFX8, RFXAP, RGMA, RGMB, RGS21, RGS4,
RGS7, RGS8, RHEBL1, RHOBTB1, RHOQ, RICTOR, RIMS4, RIN2, RINL, RIPOR2, RLN1, RLN2, RND3, RNF103-CHMP3, RNF122, RNF148, RNF24, RNLS, ROBO1, ROBO2, RORA, RPA3, RPE, RPEL1, RPL10L,
RPL22L1, RPL24, RPRD1B, RPRM, RPS6KA2, RPS6KC1, RPUSD4, RRAS2, RREB1, RSPO2, RSU1, RTL3, RTN4, RUMY1, RUMY2, RUMY3, RUMY4, RUNX1, RUNX2, RUSC2, RUVBL1, RXFP2, RYR2, RYR3, S100A11,
SACS, SAMD3, SAMD4A, SAMD4B, SAMD5, SASH1, SATB2, SBNO2, SBSPON, SCAI, SCAPER, SCARB1, SCCPDH, SCG2, SCHIP1, SCML4, SCN9A, SCO1, SCOC, SDC2, SDHB, SDK1, SEC14L1, SEC16B, SEC24B,
SEL1L3, SELENON, SELENOP, SELENOT, SEMA3A, SEMA3C, SEMA3E, SEMA5B, SEPSECS, SEPTIN11, SEPTIN4, SEPTIN7, SERINC5, SERP2, SERPINE3, SERTAD2, SESN3, SESTD1, SETBP1, SETD2, SETD7, SFRP1, SFSWAP, SGCD, SGCG,
SGK1, SGPP2, SH2B2, SH2D4A, SH2D7, SH3GLB1, SH3RF2, SH3TC2, SH3YL1, SHISA2, SHISA9, SHPRH, SHROOM4, SHTN1, SIGLEC10, SIGLEC11, SIGLEC16, SIPA1L1, SIPA1L2, SIRT4, SIX1, SIX2, SKOR1, SKP2, SLC13A3,
SLC14A1, SLC14A2, SLC15A5, SLC16A12, SLC16A9, SLC1A3, SLC22A23, SLC22A6, SLC24A2, SLC24A3, SLC25A26, SLC29A3, SLC2A10, SLC2A12, SLC30A7, SLC30A8, SLC35A3, SLC35G1, SLC36A2, SLC38A1, SLC38A4, SLC38A6, SLC38A9, SLC41A2, SLC44A1,
SLC44A3, SLC46A2, SLC46A3, SLC4A3, SLC4A7, SLC5A8, SLC8A1, SLCO3A1, SLF2, SLX4IP, SMAD3, SMAD9, SMARCA2, SMARCB1, SMIM20, SMIM31, SMLR1, SMNDC1, SMOC1, SMPX, SMYD2, SNN, SNRNP48, SNRPB2, SNRPC,
SNRPN, SNTB1, SNTG1, SNURF, SNX29, SNX29P2, SOBP, SOHLH2, SORBS2, SORCS1, SORL1, SOX5, SOX6, SOX9, SP3, SP8, SPAG17, SPARC, SPATA13, SPATA31D1, SPATA6, SPATS2L, SPG21, SPHKAP, SPOPL,
SPP2, SPRED2, SPRY1, SPTAN1, SPTB, SPTBN1, SPX, SPZ1, SRBD1, SRGAP1, SRGAP2, SS18, SSBP2, SSPN, SSTR4, ST3GAL4, ST6GALNAC3, ST6GALNAC5, ST7, ST8SIA2, STAC, STAC3, STAP2, STARD13, STBD1,
STC1, STIM2, STK31, STK33, STK39, STMND1, STOML3, STOX2, STRA8, STRIP2, STT3B, STUM, STX11, STXBP6, SUCLG2, SULF1, SUMF1, SUSD6, SV2B, SVIL, SYBU, SYCP2, SYCP3, SYN3, SYNE1,
SYNE3, SYNM, SYPL1, SYT1, SYT16, SYT6, SYTL2, TACC1, TACC2, TADA1, TAF1B, TAFA4, TAGLN3, TAL2, TANC1, TANC2, TANGO6, TANK, TAS2R19, TAS2R20, TAS2R30, TAS2R31, TAS2R33, TAS2R36, TAS2R43,
TAS2R45, TAS2R46, TAS2R50, TASP1, TAX1BP1, TBC1D1, TBC1D19, TBC1D23, TBC1D4, TBK1, TBL1X, TBL1XR1, TBL1Y, TBX15, TBX5, TCAF2, TCAF2C, TCEA1, TCEANC2, TCF12, TCF21, TCF7L2, TCIM, TDRD1, TDRP,
TEAD1, TECPR1, TEKT3, TET2, TFEC, TG, TGFB2, TGFBR2, TGIF2LX, TGIF2LY, TGM2, TGOLN2, THBD, THBS1, THOC1, THOC2, THSD4, THUMPD2, TIMP3, TIPARP, TLCD4, TLE1, TLE4, TLX3, TM4SF20,
TM4SF4, TM7SF3, TMC3, TMCC3, TMEFF2, TMEM100, TMEM11, TMEM119, TMEM131, TMEM131L, TMEM163, TMEM17, TMEM170B, TMEM178A, TMEM200A, TMEM205, TMEM260, TMEM61, TMEM65, TMEM74, TMSB10, TMTC1, TMTC2, TMX1, TNC,
TNFAIP8, TNFRSF19, TNFRSF21, TNFSF18, TNIK, TNNC2, TNNT2, TNP1, TNR, TNRC6B, TNS3, TOM1L1, TOM1L2, TOP1, TP53BP1, TP53BP2, TPD52L1, TPM1, TRAF3IP2, TRAM2, TRIB2, TRIL, TRIM2, TRIM32, TRIM43,
TRIM43B, TRIM44, TRIM45, TRIM49, TRIM49B, TRIM49C, TRIM49D1, TRIM49D2, TRIM51, TRIM51G, TRIM64, TRIM64B, TRIM64C, TRIM69, TRIM77, TRIM9, TRIO, TRMT10B, TRMT5, TRMT9B, TRPA1, TRPC4, TRPS1, TSC1, TSEN15,
TSHZ3, TSPAN12, TSPAN3, TSPAN5, TTC23, TTI1, TTLL11, TTLL7, TTN, TUBE1, TULP4, TUSC3, TUT7, TXNDC8, TYW5, UACA, UBE2R2, UCHL1, UCK2, UGP2, ULK4, UNC5B, UNC5D, UPP1, USF3,
USP31, USP47, UTRN, UTY, UVRAG, UXS1, VAC14, VAMP3, VASH2, VAV3, VAX1, VGLL2, VGLL3, VGLL4, VLDLR, VMP1, VPS26C, VRK2, VSTM4, VTCN1, VTI1B, VWA3A, VWA3B, VWA8, VXN,
WASF3, WBP1L, WDFY2, WDPCP, WDR41, WDR45B, WDR5, WDR70, WIPF3, WIPI1, WNK1, WNT8B, WWOX, WWTR1, XCL1, XCL2, XIRP2, XKR6, XKR9, XPNPEP1, XPO7, XRCC5, XRRA1, XYLT1, YBX3,
YJU2B, YTHDC2, YWHAQ, ZAR1L, ZBTB10, ZBTB14, ZBTB18, ZBTB20, ZBTB40, ZC2HC1A, ZDHHC17, ZDHHC2, ZEB1, ZFAT, ZFHX4, ZFP36L1, ZFP64, ZFPM2, ZFR, ZHX2, ZMYND12, ZNF106, ZNF117, ZNF148, ZNF184,
ZNF277, ZNF280B, ZNF281, ZNF32, ZNF326, ZNF354C, ZNF365, ZNF366, ZNF385B, ZNF490, ZNF521, ZNF536, ZNF557, ZNF558, ZNF595, ZNF608, ZNF609, ZNF622, ZNF648, ZNF668, ZNF704, ZNF706, ZNF708, ZNF716, ZNF718,
ZNF726, ZNF728, ZNF732, ZNF880, ZNF90, ZNG1A, ZNG1B, ZNG1C, ZNG1E, ZNG1F, ZNRF2, ZNRF3, ZSWIM6, ZZZ3

Gene set: PMC7021771-41467 2020 14684 MOESM7 ESM.xlsx-CASZ1 ChIPseq In SMS-CTR MEKi-Nearest Ensembl CASZ1
Study: PMC7021771
